Organism: Homo sapiens
Source: Gene Ontology annotations
Aspect: molecular function
Evidence codes: EXP inferred from experiment; IBA biological aspect of ancestor; IDA direct assay; IEA electronic annotation

Genes annotated directly (2):
- GYG1: enables, EXP PMID:20357282; IDA PMID:22160680; IDA PMID:30356213; IEA; 1 more
- GYG2: enables, EXP PMID:9346895; IDA PMID:9857012; IEA; IBA

GO term: glycogenin glucosyltransferase activity
Catalysis of the reaction: UDP-glucose + glycogenin = UDP + glucosylglycogenin. This first reaction is a self glucosylation. Further UDP-glucose goups are added to the [1,4-alpha-D-glucosyl](n) group of glycogenin until a length of about 5-13 residues.
Identifier: GO:0008466
Synonyms: 1,4alpha-glucan-protein synthase (UDP-forming) activity; alpha-1,4-glucan-protein synthase (UDP-forming) activity
Parent terms: is a UDP-glucosyltransferase activity
